Set: posteromedial cortical amygdaloid area
Species: Mus musculus (genes given as human orthologs)
Database: Harmonizome dataset Allen Brain Atlas Adult Mouse Brain Tissue Gene Expression Profiles
Set type: tissue
Association: gene-tissue associations by differential expression of gene across tissues
Measurement: gene expression by in situ hybridization

High expression (1179):
TRH SWI5 SLC2A3 SMOC1 GRXCR2 DACH1 BCL2L2 SIX1 CMTM4 CIMAP2 PLCZ1 SMPD4 XRCC6 KCTD6 SELENOT SSTR1 ARMC10 SERTM1 HSD17B10 CENPN SSR3 CEP170B ERC2 MYH11 RNF130
CLSPN UNC13B OXTR PFKFB4 CDH13 YIPF5 WDR13 PSMA1 TRUB1 WWP2 MTFP1 CPD DPM2 TXNDC9 CRIM1 CCNY GABRA3 AK5 INTS7 GOLM2 ILKAP PROZ PEA15 HPS1 SLC30A3
FEM1A DRP2 MARCKSL1 AZIN1 PRKCZ GSPT2 TRIM24 E2F4 KCNC4 YAP1 TNFSF4 INTS13 MYBBP1A VPS26B TRIM25 DPM1 HINFP SAA1 CENATAC MAPKAPK2 GINS3 POMK SELENOK CNOT1 TRMT5
NME8 IL27 KCTD4 DNAJB11 FYCO1 COL23A1 EIF2B2 PRKRIP1 ATAD1 SHMT2 MSH3 CAMK2D RRP7A FBH1 NVL SF3A1 CDK9 SDC3 SERP2 PAK3 FNDC7 GPS2 ANKRD10 PSMB5 MTCL3
GJB2 NR2F1 ASIC2 OTULINL KLRG1 HRAS FNDC3A WDR77 PDK1 OTOL1 RPS7 KIF11 ZBTB35 POFUT4 ZBTB17 NCAM2 CMPK1 EIF3B PTPN1 SHMT1 DPY19L3 CDH7 LHX2 FAM181B B3GNT4
POGLUT2 NCOA2 ZDHHC6 FILIP1 RNF121 DPY30 CUL1 NKAIN2 AP3M2 HBS1L PTBP3 UNC5D SEC63 HLCS MACC1 ARMC7 GATB RNPEPL1 TMEM263 CHCHD6 MIP TIA1 SMPDL3B TMEM183A MRPS31
ERCC1 SDHB AP5M1 GRHL1 EMC3 KCNF1 ERF CADPS2 RPS6KB1 VASH1 ZNF226 CHMP2B CARM1 TCEAL9 XDH SLC16A14 TRPC4AP RCC1L SLC25A36 MEIG1 XPO7 FANCE RPRM SLC25A22 BSN
ANKS4B ZNF239 PBX2 BOP1 FOXO1 DPCD C8orf58 CLDN19 RBM10 SHTN1 PPOX PJA2 MAPK8IP2 YPEL1 PKHD1 ACVR2A SUGP2 CYP8B1 TMEM9 PAX9 NUCB2 ERLEC1 PLXND1 MET ERGIC1
EIF3G IFT38 NOP16 GTF2H4 AGTR1 PPP2CA FBXO45 CDRT4 WDR74 CCDC181 NOL11 STN1 FNBP4 ADAM33 FCHO2 GMIP ZNF627 NHSL1 YLPM1 PODNL1 EML6 KNG1 RBM26 RAPGEF4 CCDC59
NFU1 TPM3 SYT13 OGFOD1 EPHA6 FZD3 RAD54L STARD7 GORASP1 CD2BP2 PRPF8 SARAF ICA1 MDP1 RAB11FIP3 ZXDC NEURL1 MOXD1 ABHD16A DYRK2 MACO1 RNF224 RAB27A C11orf58 PPP6R3
GDF9 RFC5 IFT122 MVP CNBP HINT2 MAPK3 PXN ATL1 ANKZF1 SPACA1 ADCY9 NEDD8 GMPR2 ABCC6 GPRC6A SPNS2 WDR47 THOC3 FBXL6 ENTR1 PRRC2B SORBS2 PPM1G CRTC2
KDELR1 ACKR1 FBXO6 KRAS SLK MED29 SLC15A1 TMLHE LUC7L3 NUB1 LYPD1 DPPA2 CCDC169 B4GALT3 THRB UNCX ABHD14B KAT2A RNF10 PSPH MACIR ATP6V0A2 REXO2 AP4B1 B4GALNT3
DLG5 USP42 TRMT2A OSCP1 EIF2S1 SEPTIN6 CD40LG PGBDF RPS24 PDCD4 SNX12 PTX3 FGF13 MPP2 LMAN2L TSPAN13 ROR1 ATAT1 GLT8D2 ACTR2 PGM2L1 CORO1A SLC4A10 YJU2 SIDT1
SLC7A14 CPT1C RTN4RL1 SLC6A7 HNRNPD DERL1 CLIP1 PTRH2 TBC1D10B KCNV2 GPRASP1 KIN PRKAG2 FBRS VLDLR ATP6AP1 GPATCH2 PXDN PRKD2 ABCA8 BTG3 PKIG TRAPPC6B SMAD3 RAB7A
DNAJA4 RASGEF1A DUSP26 SBSN CCNB3 COPS8 TMPRSS11E FSCN1 TSR3 CRIPT ADGRL2 CMBL PPP1R7 UXS1 CELF3 ATP1A1 FAM241B GCC2 POLR2K SHPK TFPT TRHR REEP6 COL7A1 DHX32
RGL1 DENND1A N4BP2L1 SPPL3 NDN PRR12 TMEM179B KCNG3 TMEM218 EMC4 TIMM17B MED30 PRR3 CPB1 NAA40 KCTD16 PKIA LANCL2 CD247 LRRN2 ARHGEF9 PPM1J PDZRN4 C8orf34 AP2S1
KRT23 BRINP3 COL4A1 MATK ARHGDIA MOAP1 TM4SF4 MED24 NAA16 ATP6V1C1 LTK KPNA3 WNT8A VIL1 NADK NKIRAS2 LARP1 NT5DC2 CDK7 THRA SLC44A3 ACOT12 TGM5 NLE1 ZFP37
GTF2A2 SLCO2B1 SLC25A35 PCNX1 CEP95 PTH2R SDCCAG8 CER1 PUS10 CA8 MAPRE1 MDFIC RAC1 ZNF593 NCOR1 AUP1 STX12 COX16 SH3PXD2B LRRC57 SDCBP2 MRPL27 EIF4EBP2 STIM1 USP10
FGF4 RPL31 SCN3B DNAJC10 NEURL4 ATG16L1 ARSB MRPL40 FOXJ3 BROX ALKBH2 AHSG EFNA1 QSOX2 NMT2 SUPT5H OSBPL11 DKC1 USP16 ERLIN1 TERF1 IFT172 ATP4A NELL2 OSBPL10
PLXNC1 PEX3 HNRNPUL2 ANGEL2 EDAR ARGLU1 TRPC7 ELMO2 DIO3 SLC26A2 CIMAP1D RCOR1 MBD1 ATP13A3 LIMD2 NUDCD3 CEP162 TADA2A EIF4G3 TCEAL5 PLPPR1 DMWD IRF4 CFAP20 MYO1H
CENPT CETN3 DMBT1 KBTBD7 CCDC148 XKR8 TAS1R2 MARCHF5 FBXO16 PARD6B ARHGEF5 CRY2 POC1A AASDH COPZ2 PGBD1 PAQR3 TMEM68 SLITRK5 PRDX2 ARHGAP17 CCT2 AFG3L2 RNFT1 PLEK2
ZBTB18 PICALM SGIP1 NUCKS1 ZSWIM3 DBN1 FJX1 GNPAT NLRP6 CRNKL1 B4GALT6 SOWAHA TGFB3 MAGEB5 SIKE1 DES CACNA1E TWSG1 ATG10 EPB42 ZNF383 NNMT DHX30 ACTR3 ABI2
GLCE IL25 AGBL4 TTC28 GORAB ANKRD46 CNOT6L ARMH3 QTRT1 SMARCC1 PDC SLC17A4 PRKAR1A BTBD7 FERMT2 GTF2E1 TSHZ1 USH1C CNOT9 BTBD9 ERN2 TRAFD1 PHF23 CA4 RFX3
KREMEN2 RAP2A NDUFAF3 PPP4R3B AP3M1 HDGF PDE9A CPNE6 NDUFV3 PSMD2 STYK1 BCAT2 SLC2A10 ABHD16B TBPL1 TMEM38A SLC44A4 RASAL1 CCDC60 GJB5 POLE3 ELOA DDX25 FHIP1A NIFK
RAB12 NUF2 CHIC2 CDH4 PTPN6 CSRNP2 PI15 NXNL1 MYO5B FGL1 DNAJB12 ZFAND3 COMMD10 L2HGDH DHX33 BMPR2 GNG7 PLPPR5 HMCES RALGPS2 EIF3C POLA2 CPNE2 DDX39A SLCO4A1
ZDHHC8 RNF214 TMEM39B GNPNAT1 CIAO3 TNPO3 PDZD11 PGBD5 PHYHIP HSPB7 CRTC1 TRAF1 HAUS8 OLIG2 AXL CDO1 WSB2 SNU13 DCTPP1 MYH4 RIOX2 MPG LRRC8D HOXD1 MRPL52
GPR61 ZCCHC3 ITPRID1 GARIN5A MCOLN2 SGCE RTN1 ANKLE2 RGS18 IKZF3 AP2A2 BARX2 GRAMD1A OSBPL6 TRMT1 UNC5A UBIAD1 RGS14 FTCD HNRNPDL RCC1 SIGLEC9 CHIA SEPTIN5 SLC25A12
RNF167 SH3BP4 GDA TEK ZAR1 EIPR1 ERCC3 FCSK NAGA OMG CPLX4 UBXN2B RNF207 MPHOSPH6 PCDH17 CREM TIPE3 ACTN4 PSMD3 FGD2 HEYL GOLGA2 FIZ1 JUNB LRRC42
STKLD1 CABIN1 PITX3 PADI6 LIPK BID ZNF316 CROCC IL18BP HPCAL1 OLFML2B HMOX2 TTC14 PLSCR4 MAML3 ZDHHC5 CYP3A5 CD5L ANKRD49 GTF2F1 CSTA VARS2 TMOD2 CYTH1 TCEAL6
GPR85 ADCY3 EDC4 LIM2 SLC35G6 NOAZFP TPP1 EGR2 ADCY8 RXRB BCORL1 SPRYD4 USP24 NABP2 MACROD2 MSX2 PUM3 ARF6 CD28 ASF1B PLEKHF2 FIBCD1 TWF2 BCL9L SH3PXD2A
ASH1L SLF2 CEP72 ANAPC16 CHST1 KLB CRP ATP11B MPDU1 KYNU RNF2 DUOXA2 ZNF395 AIRE HPCAL4 CCL22 CSRNP1 IL24 CDK19 HNF1B HTR2B EME1 GABRB1 GRPEL2 HSF1
PTPRK MARK3 ECEL1 LTBP4 EEFSEC MKLN1 RNF25 ADGRG2 P2RY12 TSC22D1 KCTD18 CACNA2D1 FOXB1 AVEN HS3ST1 ESPNL TMTC3 RIN1 TECPR2 PSAP ZFP57 PRKCI YIPF4 PRXL2C NUP43
CEP55 ELK1 RHBDF2 DENND10 GRK2 GTF2F2 DCTN2 AP3B1 SLC46A3 VPS4A CTPS2 PAICS ZNRF2 STC1 ZP2 SEC16A TCP1 JUND CBR4 CHMP1A STX1A COLGALT1 TBC1D10A KLF5 LMBRD2
E2F3 NPR3 H2BC10 MAFF NANP CWC22 METRNL NAA20 ABL2 TMEM98 ALDH18A1 CBX3 FAM162A SLC16A2 CWC27 HNRNPK C19orf25 SMARCA2 THAP1 ZCCHC9 DNAJC16 CRACR2A LECT2 NPBWR1 NIPAL2
ARSA GRK3 ZNF436 RNF185 SYT17 ARF4 PARP14 EPS8L3 CUL9 SPTLC1 DRC1 UGP2 ANKS1B SLC19A2 NACA SLC35A1 ARHGEF12 TEX13A KDM6B SP110 ASGR1 GSTO2 PPP2CB METAP2 PYROXD2
R3HDM1 EGLN2 COL5A2 EXT2 INTS4 CCDC22 CXCL13 CNGA2 XPOT SPZ1 TMC6 SF3B3 FOXD3 ITPRIPL1 NFIB SLC35A4 DCUN1D3 SLC41A2 BKGD OR56A3 TNRC6C RIBC2 CHL1 SIRPB1 OAS3
HAUS3 WDR43 BEX1 KLK7 SHCBP1L GSDMA MRPL36 SLC36A3 USP53 DDI2 PRR14 DAB1 OGA CNOT8 ZKSCAN8 KLK12 SERPINA6 GPRIN1 UCP2 CYP1A2 CNOT3 AGA ADCY7 OSTN SH3BP1
TERF2IP IL21R MANBAL FAM178B BAZ1B CPA3 RBP3 SELENOO KCNE2 NANS CLDN6 LSM12 IL17RD MAT2A GCGR NOTUM CKAP2 GTF3C1 LHFPL1 SOX8 TTC4 BPTF OTOF MRPL44 GAL3ST3
COMMD3-BMI1 PCDHGA3 NRAS HSD3B7 HSD17B4 PTPRO CLDN10 GPR108 RPS6KA6 EDF1 DOK5 PDGFA KDM6A LRAT DSC3 TEX38 FHL5 HMG20A ZDHHC21 MUCL3 NAPA EVI2B ACAD10 SLC22A1 KRI1
CFAP53 INTU GPX6 RXRG ADA GPATCH8 LVRN APEX1 CRLS1 CNTROB JUN HAX1 C2orf80 UBE2A GLE1 BUB3 ARHGAP24 AMZ2 PRDM10 PSMC3IP PPP1R1B STRC ASCC3 MAS1 BMAL1
GINS4 VPS37C PIH1D1 TSGA10IP FKBP6 RNPS1 APH1A LY6H NDEL1 DDX54 UCMA GEMIN8 YBX1 PSMC2 CDHR1 RBFOX2 PIK3R5 NLRP5 UNC119 GDF6 CXCR2 GMDS KRT12 SPATC1 RARG
PKM NOP56 SPIB TXNRD3 SLC38A7 GABARAP LY96 EIF2AK3 C12orf57 ZFP92 OS9 HTR3A MPV17 ACTG1 HSPA14 LRRC7 LGALS3 CCDC137 SLC19A3 SAP130 C2CD5 MYL6 PPP1R2 UQCRC2 PLPPR4
EDARADD TIMM50 MEPCE GAPDHS ZBTB40 MTMR6 DYNC1LI1 RNF144B MYH3 WIPF1 DBNL TMC3 CDC40 AKIRIN1 TMUB2 PCGF5 ANKRD26 LTF WDSUB1 TDRD6 RNF122 CTDSPL2 FNDC3B SPINT1 IL18
ESCO2 PRKG1 UBE2I B3GALNT1 SULT1C2 SAMD12 TSPAN31 LRRC56 IPO13 PLSCR3 UTP18 PSD HOXA9 FOXD1 ARF3 PRSS37 EPHA3 CLK4 QTRT2 ZHX1 PCSK2 AREL1 ATF7IP2 SGSM2 RBKS
RBM34 SDS CRISPLD1 GXYLT2 MMRN1 RAI1 SMG9 RBM20 SPATA19 GABBR1 CBX6 EIF4ENIF1 AP1G2 OR2T1 ADCY4 TRAM1 TRPC6 TMEM248 ASB6 NEGR1 MESP1 DHTKD1 CD96 ABCG2 CCDC43
BTK CCDC182 METTL6 ZFYVE21 MAP2K2 UCHL5 TEX12 SFXN2 DCAF4 OLFML3 DOCK3 PRPH2 MYBPC2 ZFAND5 RAB24 EPB41L4B P3H1 DUS1L PTPDC1 SNAI2 STK32C REEP5 SAXO5 RSPO3 ANGPT2
STK32B PHF12 PDHA1 CACNB1 PHTF2 BIRC5 MCM3AP PSMD10 FLOT2 PCDHA12 YME1L1 AUTS2 GET4 NFX1 DCBLD2 IGSF3 LAT2 COX4I2 DPF2 VANGL2 PCK2 KATNAL1 ZNF362 GPRC5A TMEM87A
PDSS1 PDXP PCSK9 MTFR1L

Low expression (428):
SETBP1, MIER1, VCL, SPAST, CARMIL1, NCCRP1, HAS3, PPP1R14A, PLCB4, SPESP1, CCDC120, TMEM250, DOCK11, KLF1, OPALIN, POU2F3, DNAI2, NALCN, ADAMTSL3, CHRNE, STAG2, WDCP, SLC25A39, CA14, PRKCB,
ARHGEF10L, TMEM169, SYDE1, CCM2, TPST2, NFATC2, HIVEP1, SNUPN, PPIE, CLDN11, CSRP1, CLUH, ERGIC2, RAD50, RASA4, CST3, TRIM66, TCHP, DYRK1B, VWA8, TTBK2, NDUFA12, MAP7D2, RPRD1B, USP6NL,
RBPJL, CA2, GPX4, SHC1, MAP2K6, PSMB9, PAX4, DRC11, C14orf93, KIF13A, ZAN, SUCLG1, LRRC10B, NDUFA10, FADS6, STIP1, CPEB2, LGR6, PHLPP1, COPA, HCN2, DIP2B, SIRT2, SOD1, COL11A2,
UQCR10, DESI1, LGI3, PARVB, KCNJ10, ADSS1, CMTM2, PHACTR4, PCGF2, VIM, RASAL3, INPP5A, CREG1, LYNX1, CAPN5, MOG, KLC4, COL1A2, RIPPLY2, CCR10, EDIL3, HPSE, MLPH, SAMD10, ASPA,
SGCZ, NSMAF, NPC1, LGI4, RAB44, ST8SIA1, MRPS11, EIF4A2, PCDHB8, ACTRT3, FAN1, RNF112, CRYAB, TOM1L2, IDH3B, UGT8, HJURP, LRIG3, CLEC14A, MBP, CCR4, NDRG1, CNPPD1, IGLON5, PSAT1,
GBGT1, HCN3, MAG, ALPI, DCDC2, ESAM, MCAM, DDX11, PNPLA6, ALDH2, LPAR1, SLC12A2, PLEKHG3, B3GALNT2, ATP8B1, SPAG16, LRRC8C, CSF1, FNDC5, SPATA31F1, TSPAN2, PROM1, ENPEP, NDUFAB1, PTK6,
PAQR5, GPATCH11, QRICH2, HSP90B1, ADGRG1, TTYH2, KIF5A, ZBTB45, TMEM41B, GPANK1, ENDOG, FN1, SNX19, CNTN6, CHCHD10, ADGRF4, CCDC191, ICAM1, PPP1R10, CFAP100, STAB1, RAD51D, CYB5D1, RUFY2, MIER3,
PODXL2, RPS6KB2, LRRC24, FBXO22, MAP1B, DDRGK1, TRIM16, KCNH2, TNNT1, NHLRC2, POLA1, PSMC6, SLU7, BPGM, NOD1, OCIAD1, CNTN2, CFAP300, PNN, CHML, MOV10L1, C9orf72, G6PD, TNS1, CLIC4,
CLASP2, GTPBP8, DSCAM, DNAJC11, GPX2, NFASC, TBC1D15, UQCC6, BMF, TAS2R4, PCYOX1L, PI4K2A, PHGDH, ACBD3, FASTKD3, CYP27A1, SERINC3, OAT, SEPTIN4, COX6A1, CLDN5, TH, PIEZO1, SPSB1, SOD3,
IDH3G, CRBN, CDH5, CDH20, SFXN5, SGK1, HSPA4, GPR37L1, DENND5B, PCDHB11, KIFC3, FMO3, CDR2L, TSPAN17, ANXA5, ZFYVE1, ZSWIM9, GOLPH3, C9orf50, RAD17, ZNF385A, ZNF91, GRAMD2B, DCAF8, ZSCAN5B,
NFATC3, MKRN3, CLDN23, SZRD1, CYP2R1, DGKI, SCRT1, LGMN, GPR179, TPGS1, HERPUD1, THNSL1, B4GALT4, CADPS, RBMS1, GUCD1, FAF2, STXBP3, FHOD3, ACTR1A, TAGLN3, SYT3, PLP1, SORBS3, IFNLR1,
GHITM, CHCHD3, LNPEP, GFER, COX5A, DAAM1, MAP7D1, KLHL9, VWF, ITPK1, ELOVL5, SLC16A1, FCRL5, SUMO2, MAGEA10, EIF4B, MOBP, SYNPO2L, RGS11, NR1H2, RBM3, FAM114A2, MIEF2, IFNGR1, ZSWIM2,
KLHDC8A, KCNS3, GSR, LRCOL1, FUNDC2, KIAA0930, DBX1, HADHB, UQCRHL, ACADM, ITFG2, ARFGEF2, ANGPTL2, SV2A, H4C16, ANTKMT, MYO1A, SUCLA2, STK33, FNBP1, CLEC5A, HIPK3, HOXA10, TLCD3B, ANKRD44,
NDUFB8, CAVIN1, ERMARD, EFHC2, MSI1, GSN, SF3B2, HNRNPR, PLBD2, IQSEC3, MPPE1, PCDH10, EPHB1, TOP3A, MID2, CENPF, TSTD2, SLC30A10, FAM170B, SLC35E2B, TOP1, SNX9, TRIM26, ZNF3, PHB2,
DRC2, MAGI2, MTERF2, GATM, CMC1, MINPP1, TUBA3E, MAP4K2, RALGDS, TSC22D3, SIK3, PPTC7, MSANTD3, CPM, HSPA9, PTRH1, HAPLN4, MKNK1, PRDX1, NR1I2, MYL9, ARHGAP35, NFIA, QDPR, POSTN,
SMG1, SLC38A2, PTAR1, ITGB1, ZNF449, SLC25A10, AWAT2, MAP4K4, THRAP3, CLDN22, OPTC, FSD1, ZSCAN29, ACSL3, SNX14, KCNH5, EOGT, UNC5B, LOC100507656, ARHGAP30, C1GALT1C1, FAM170A, PLEKHD1, TMEM207, ARRDC5,
SLC44A1, FGF18, IWS1, FLT3, CD109, SRARP, IGSF9B, DRC4, IDH2, ZFP30, SYTL2, ICMT, PTAFR, ATOSB, GRIN1, TMEM87B, ABCF2, METTL3, LCN9, ZIC5, MVB12A, DNAH12, GOLIM4, MMP25, ZMYND19,
INPP5F, SC5D, MROH1
